# dysgerminoma

Organism: Homo sapiens
Source: Alliance of Genome Resources disease annotations
Evidence codes: IAGP association of genotype and phenotype; IEP expression pattern

A germ cell cancer that derives from cells that give rise to egg cells.

Associated genes (6):
- AMHR2 (anti-Mullerian hormone receptor type 2): marker, IEP PMID:17988723
- FGFR2 (fibroblast growth factor receptor 2): implicated, IAGP PMID:17243131
- INHA (inhibin subunit alpha): marker, IEP PMID:11720904
- KIT (KIT proto-oncogene, receptor tyrosine kinase): implicated, IAGP PMID:10362788
- POU5F1 (POU class 5 homeobox 1): marker, IEP PMID:15371950
- ST14 (ST14 transmembrane serine protease matriptase): marker, IEP PMID:16439987

Identifier: DOID:4441
Synonyms: disgerminoma; disgerminomas; dysgerminomas
Parent terms: is a ovarian cancer; is a germinoma
